phosphatidylinositol catabolic process
Homo sapiens, Gene Ontology annotations

The chemical reactions and pathways resulting in the breakdown of phosphatidylinositol, any glycophospholipid with its sn-glycerol 3-phosphate residue is esterified to the 1-hydroxyl group of 1D-myo-inositol.

Identifier: GO:0031161
Synonyms: phosphatidylinositol breakdown; phosphatidylinositol catabolism; phosphatidylinositol degradation; PtdIns catabolic process; PtdIns catabolism
Parent terms: is a glycerophospholipid catabolic process; is a phosphatidylinositol metabolic process
Aspect: biological process
Evidence codes: IDA direct assay; IEA electronic annotation; ISS sequence or structural similarity

Genes annotated directly (3):
- SYNJ1 (synaptojanin 1): involved in, IDA PMID:33349335
- INPP5F (inositol polyphosphate-5-phosphatase F): involved in, ISS
- PLCB1 (phospholipase C beta 1): involved in, IEA
